Organism: Mus musculus
Source: Alliance of Genome Resources curated wild-type expression
Aspect: anatomical structure

Genes expressed here (15):
- Acta2 (actin alpha 2, smooth muscle, aorta): (TS18, immunohistochemistry) PMID:21123999; (TS19, immunohistochemistry) PMID:10615402; 7 more
- Egfl7 (EGF-like domain 7): (TS17, RNA in situ) PMID:14592969
- Fbln1 (fibulin 1): (TS17, immunohistochemistry) PMID:18538758
- Foxc1 (forkhead box C1): (TS17, knock-in reporter) PMID:10479458
- Foxc2 (forkhead box C2): (TS17, RNA in situ) PMID:9409679; (TS19, RNA in situ) PMID:10479458; 1 more
- Hand2 (heart and neural crest derivatives expressed 2): (TS17, RNA in situ) PMID:8533092
- Hey2 (hairy/enhancer-of-split related with YRPW motif 2): (TS19, immunohistochemistry) PMID:26577899
- Jag1 (jagged 1): (TS17, RNA in situ) PMID:26577899; (TS19, immunohistochemistry) PMID:26577899
- Mrtfb (myocardin related transcription factor B): (TS19, knock-in reporter) PMID:15951419
- Notch3 (notch 3): (TS19, immunohistochemistry) PMID:26577899
- Pecam1 (platelet/endothelial cell adhesion molecule 1): (TS16, immunohistochemistry) PMID:8937744; (TS17, immunohistochemistry) PMID:26577899; 2 more
- Tagln (transgelin): (TS17, knock-in reporter) PMID:12413905; (TS19, immunohistochemistry) PMID:26577899; 2 more
- Tek (TEK receptor tyrosine kinase): (TS20, RNA in situ) PMID:1630810
- Tfap2b (transcription factor AP-2 beta): (TS19, RNA in situ) PMID:21829553
- Ufd1 (ubiquitin recognition factor in ER-associated degradation 1): (TS17, RNA in situ) PMID:10024240

Structure: 4th arch artery
Identifier: EMAPA:17004
Parent terms: part of branchial arch artery
